Gene set: Acquired Immunodeficiency Syndrome
Species: Homo sapiens
Database: Harmonizome dataset HuGE Navigator Gene-Phenotype Associations
Description: A Human immunodeficiency virus infectious disease that results_in reduction in the numbers of CD4-bearing helper T cells below 200 per ┬ÁL of blood or 14% of all lymphocytes thereby rendering the subject highly vulnerable to life-threatening infections and cancers, has_material_basis_in Human immunodeficiency virus 1 or has_material_basis_in Human immunodeficiency virus 2, which are transmitted_by sexual contact, transmitted_by transfer of blood, semen, vaginal fluid, pre-ejaculate, or breast milk, transmitted_by congenital method, and transmitted_by contaminated needles. Opportunistic infections are common in people with AIDS. (Human Disease Ontology, DOID_635)
Set type: phenotype
Association: gene-phenotype associations by automated GWAS curation
Measurement: genetic association by text-mining

Genes (1032):
SUCLA2, CYC1, RARS1, MRPL35, COMTD1, PINK1, PCBD2, VAMP1, MTRES1, MRPL22, AGMAT, HMGCL, MTPAP, TMEM143, EMC2, NDUFS2, ACOT13, GPANK1, LYRM7, OXSM, PEX11B, PMPCB, TIMM10B, SLC16A1, MRPS7,
NDUFAF2, CCL5, IDH2, AKR1B15, GHITM, ABHD11, GTPBP3, HTRA2, ARHGAP44, LRPPRC, HSD3B1, NAGS, KYAT3, COQ9, ABCF2, AUH, PCCB, SLC25A21, LACTB2, TOMM20, IL6, GLUD1, NDUFA13, TMEM126A, MMACHC,
NFS1, MTERF2, MCAT, ACOX3, SLC25A15, ATP5ME, PDSS1, NDUFC2, SDHAF3, ALAS1, ACLY, MRPS12, YME1L1, CYP3A4, AS3MT, PDHX, SLC30A6, SPR, FDPS, CS, LOC727947, MTIF2, YARS2, SCP2, MRRF,
MTARC1, AFG3L2, HSD17B8, CD4, MMP9, ATP5IF1, TIMCC, GATB, SLC25A32, NDUFB9, ATP5MC2, AGPAT5, GLRX2, ABCB1, NELFE, SDHB, MRPS27, MRPL50, OGDHL, SCO1, VDAC3, DHRS4, NUDT2, C1QBP, MRPL14,
NUBPL, NDUFV1, ABCB10, NIT1, NDUFA12, NFKB2, HARS2, RPS14, MLYCD, BCKDHB, NDUFA10, LDHAL6B, CCL3L1, TCIRG1, MRPL37, SLC25A39, CCR5, BAD, TOMM40, MRPS18A, SLC25A28, CCR6, DNAJC11, ETFDH, HSCB,
XRCC1, RAB32, LACTB, AKAP10, MIPEP, RHOA, AMT, CYP27A1, PPA2, MYL10, MRPS33, GFM2, COA6, TIMM10, VDR, TIMM22, TSFM, NR1I3, UQCRFS1, LAMTOR5, FAS, FARS2, METTL17, CCT7, HDDC2,
UQCRQ, HEMK1, FASN, ISCA1, TOMM7, TARS2, UQCR11, MIMS1, ATIC, YBEY, ABCA9, TOMM70, PAK5, KARS1, MAVS, TDRKH, NDUFAB1, HMGCS2, MPC1, TAP1, PDP1, ISCA1P1, BLOC1S1, DAP3, NUDT19,
COXFA4, IFNAR1, NR1I2, RAB24, TRMT10C, LIPT1, ATP10D, SLC25A46, UQCC2, PARK7, DNAJC27, HLA-B, IL10RA, MRPL30, DGLUCY, IDH3A, MRPL40, PC, ISCA2, SIRT3, ACADSB, PRODH, RPL10A, NT5C3A, CISD1,
CCDC136, SLC25A3, IREB2, BCAT1, NDUFAF7, MTRF1L, ACSS1, ATP5MC3, NIPSNAP3B, ERCC5, ACAD9, ATAD3A, DNAJC4, ACSF2, ACAD8, AFG1L, IMMT, TXNRD1, KRT5, FMC1, COQ7, NME1-NME2, CARS2, ABCD3, SLCO1B1,
NDUFB5, MRPL52, SLC25A4, ETFA, AGXT2, NDUFA8, ALDH9A1, IFNGR1, PDK1, SPRYD4, DDAH1, PTGR2, PPM1K, ME1, GUF1, COX18, MECR, SHMT2, ACAT2, NME3, PHYH, MRPS15, MRPS25, NRDC, MRPL47,
CTU1, SUOX, SLC25A47, FTMT, RAB11B, OCIAD1, DNAJC15, METAP1D, CHCHD4, GLRX5, ATP5PD, HK3, MRPL23, HK2, RDH13, SHMT1, ABAT, CPOX, SUCLG2, PHYKPL, FPGS, TOMM40L, ELAC2, MTFR1, GPX1,
AGK, NDUFS7, THEM4, PTRH2, PHB1, TRMU, COX7A2L, NDUFS4, NDUFAF4, MCEE, DHTKD1, ECHS1, HSPA9, MIEF1, HOGA1, PSORS1C1, MRPS14, TXN2, CHCHD2, QDPR, NDUFA3, UQCRC1, ABCG2, SMDT1, IL12A,
QRSL1, DCAKD, CYB5R1, COQ3, PDPR, ETFB, TATDN3, FOXRED1, SQOR, DIABLO, UXS1, MTO1, TMEM186, IDH1, NME4, MRPL20, ACSM5, CYP1A2, SFXN3, DDX39B, NLRX1, ATP5PO, HSDL2, IL12B, MRPL32,
MRPL18, TSHZ3, SDHAF2, MRPS11, ADCK1, CKMT1A, MRPS16, BCS1L, NFXL1, VAMP8, CCL4L2, MTX1, IL10, PRSS35, MPST, CYP2C9, NQO1, KIR3DL1, ATAD1, SLC25A33, NUDT8, CCL2, MAIP1, ECI2, TK2,
MCCC2, LYRM1, CHCHD3, NTHL1, NAXD, VDAC1, PRELID1, UGT1A1, RPUSD4, FIS1, FITM2, TAMM41, PDSS2, RPS6KA6, TOMM22, CRLS1, NDUFB4, APOE, HIBCH, TMEM14C, THG1L, COX5A, ACAD11, COX6C, ACSM4,
RPL35A, SLC25A29, SOD2, MRPL3, COX4I2, COX6A1, PDHA2, COA8, PRMT6, CYP2B6, PRELID3B, GOT2, MRPS6, MRPL51, RAB5IF, FSIP2, POLG2, MRPS2, OPA3, PDE12, MRM2, MRPL42, NME2, SLC25A18, DMGDH,
MTHFS, PNPT1, DDX28, PDP2, KIF1A, NDUFB2, ARMC1, HIBADH, DECR1, CBR4, MTHFD1L, TIMM21, CHDH, MMAB, HADH, IARS2, SDHA, BBOX1, COX11, ACSF3, COQ6, NOA1, OXCT1, MRPL41, THEM5,
SSBP1, SNPH, GCAT, MRPL4, IL17A, FASTK, MRPL49, PRR5L, CYP11A1, GLOD4, CXCR2, FCGR2C, LDHA, HSDL1, ATP5PF, SLC25A10, PPTC7, BAX, TGFBRAP1, MRPS30, GLS, SLC25A27, SERHL2, DARS2, LETMD1,
TST, COX8C, MTRF1, OPA1, SLC25A42, MTARC2, MRPL13, CCDC90B, RNASEH1, RAB3D, CXCL8, ALDH1L1, MCCC1, CYP11B2, ACACA, PTGES2, CLPX, NDUFAF1, CRAT, ACADM, ODAD2, MRPL48, ENDOG, HLA-DRB1, RTN4IP1,
POLDIP2, LETM1, PCCA, PTS, OGDH, RMDN3, RHOT1, ACSM2A, SNHG32, GPT2, PMPCA, TTC19, SDHAF4, TFB2M, DNAJC30, GMPPB, BCKDHA, HDHD5, AGXT, DEPP1, COQ2, CTLA4, ACYP2, HLA-A, IVD,
TIMM44, PARS2, TUFM, MTHFD2, COX10, STAR, BDH1, UQCRH, NDUFV2, ATPAF1, UNG, OGG1, CHCHD1, PGS1, HADHA, GC, ATP5MF, GNG5, IFNG, CCR3, PRELID2, SUGCT, GLRX, ALDH3A2, DUSP26,
UQCR10, ACSM3, SARS2, FDX1, MSRB2, DMAC2L, PLGRKT, MDH1, MRPL44, SLC25A36, COX4I1, SOX5, TSPO, CYP11B1, AK3, ECH1, ATP5F1A, TIMMDC1, MTHFD2L, COX14, FXN, NFU1, RAB4B, SLC25A11, CYCS,
LARS2, AKR7A2, PDHB, COQ4, ACADL, ACP6, DELE1, ATP5F1E, TMEM65, COQ5, AKAP1, NIF3L1, FAM162A, ATP5PB, HAO2, MRPL33, PNKD, MPV17, TCAIM, LONP1, OXA1L, MCU, TXN, NDUFS8, RILP,
NCOA4, ACO2, FAHD1, CYP3A5, EHHADH, ACO1, IDI1, NIPSNAP1, COMT, GRSF1, CCDC51, PCK2, FASTKD4, NDUFA6, ME2, IL1RN, CD209, PACRG, TOMM34, PARL, BCKDK, PAM16, GPX4, WARS2, SDHD,
NDUFS3, ISCU, MRPL54, LIPT2, SLC25A24, MPO, RAB11FIP5, BOLA1, RXRG, MRPL43, SLIRP, HSPE1, RMND1, CLPB, MRPL45, ACAA2, TNFRSF1A, CYLC1, ATP5F1C, LDHD, FTH1, BCL2L13, MRPL28, TOP1MT, ACSL1,
ACSM1, DUS2, ASAH2, PRELID3A, MTERF3, CLIC4, GK2, PISD, RAB11A, ZBED5, SLC25A51, GATM, GTPBP8, TMEM223, ADHFE1, DHRS1, COQ8B, ROMO1, CXCR4, PRDX5, MRPL27, TMEM11, COQ8A, GPAM, MRPS35,
HK1, PPOX, SLC25A1, HIGD1A, AGR2, ABCC10, PPIF, ABCD2, ALDH1B1, DCAF5, NDUFA7, MRPS9, COX8A, ELN, DRG2, CASP8, FH, IQCE, PDK4, DHX29, ETFRF1, FASTKD2, HSPB7, CYP27B1, UQCRC2,
MRPL57, AIFM3, PLA2G15, ALDH4A1, ADCK2, CXCR1, SLC25A30, AURKAIP1, BAG6, CCRL2, SLC25A13, LYRM4, KIF1B, FASLG, HINT2, OXR1, ALDH7A1, CCR2, SLC25A31, SFXN2, RDH14, CPS1, GCDH, SLC25A25, MRPS34,
MTCH1, L2HGDH, MARS2, SLC25A40, MTERF1, CHCHD7, MRPS23, TXNRD2, GRPEL2, MRPL36, NNT, MRPL1, GFM1, DLST, HAVCR1, SIRT5, EXOG, MRPL39, RIDA, ACSL5, AK2, POLR1H, IMMP2L, MRPS24, MRPL12,
PRDX3, UCP2, ATP5MG, ECSIT, SUCLG1, MFN1, IL13, SLC25A2, MCUR1, ARMC10, PRRC2A, NFKB1, IL2RA, UQCRB, NARS2, MOBP, HADHB, MRPL10, SLC25A12, ACOT2, PTCD2, MRM3, DGUOK, GSTP1, MICOS10,
ADSL, MAT2B, ARG2, MRPL24, IL2, LIAS, NDUFS1, SDHC, NT5M, SURF1, COXFA4L3, PARD3B, RSAD1, CPT2, BCAT2, SEPTIN4, VDAC2, MRS2, PTGR3, NME1, SLC25A37, MRPL17, CPT1B, NDUFB6, DMAC2,
TNF, DACT2, EFHD1, COQ10B, GRPEL1, COX7A2, IL1A, APOBEC3B, MTIF3, MTFP1, KGD4, PTCD3, IL4R, OAT, NLN, MRPS18C, ALDH6A1, BPHL, MRPS21, HLA-DMA, SLC22A4, MRPL55, SCCPDH, UCP3, OXNAD1,
MRPL21, ALDH18A1, MMUT, GALC, DBT, GSR, SPTLC2, HSPD1, FDX2, ACAT1, MRPL46, GLS2, HLA-DQB1, AASS, AARS2, PRDX1, HIGD2A, SUPV3L1, MRPL34, ETHE1, CERK, NDUFAF6, MPV17L2, STOML2, MSRA,
BID, PIGY, MFN2, OXLD1, MBL2, MTG1, CCR8, ADO, TRAP1, RMDN1, ATPAF2, REXO2, LDHB, CYB5R2, GLDC, DNAJA3, MRPL58, UCP1, MRPS26, CPT1C, ABCC12, ABHD10, PSTK, MRPS17, NME6,
IL4, CHCHD10, DLAT, MRPL16, MRPS10, TMTC1, RPL34, TACO1, SND1, GLYAT, EARS2, TRNT1, CKMT2, MICU1, ANKRD26, OSGEPL1, NDUFA9, UQCC1, PANK2, SFXN1, EEFSEC, CKMT1B, CXCL12, SOD1, ALDH2,
NDUFS5, MRPL15, COX20, ACAD10, ALDH1L2, NDUFB3, MTHFD1, GATD3, MRM1, GARS1, MRPS31, SLC25A44, AMACR, CRY1, ACAA1, NIPSNAP3A, COX5B, MRPS18B, MARS1, NDUFA5, ECHDC3, PHYHIPL, NT5C, PTRH1, GATC,
FKBP8, MTFMT, MPC2, TRIAP1, VARS2, TFB1M, LAP3, SLC25A34, BCL2, BAK1, SAMM50, OMA1, ATP5MC1, CMC1, CYP2A6, RIPOR3, HCP5, SFXN5, RHOT2, MICU2, IDH3B, MUTYH, PROX1, ACADS, PRODH2,
MGME1, SARDH, NOTCH4, MIX23, RNF39, PHB2, TRIT1, GFER, TWNK, PDK2, RFK, TIMM8B, ABCB6, RARS2, TIMM17A, DHODH, MICB, CHAT, CXCR6, ADCK5, NAXE, CYB5B, NDUFV3, SDSL, FECH,
SARS1, SECISBP2, NDUFS6, IL1R2, COX17, MRPS28, DLD, POLRMT, SLC25A20, CA5A, IL1R1, MTCH2, PRXL2A, IL1B, MRPL2, NDUFB7, CYP24A1, ABHD16A, GPD2, SFXN4, CUL5, SLC25A48, NARS1, ATAD3B, COX16,
POLG, MRPL19, NDUFB10, TMEM70, NIPSNAP2, ALDH5A1, APOBEC3G, COQ10A, SLC25A35, IL18, RAB8B, HAGH, COX6B1, CYP2C19, IBA57, SLC25A19, MTX2, PRDX6, NUDT13, NDUFAF3, PPIA, AADAT, PITRM1, KYNU, MUL1,
CX3CR1, FDXR, MRPL9, SLC25A23, COX7A1, TFAM, RAB35, SLC25A16, TIMCCP1, HLA-C, PRICKLE4, CHCHD2P8, SLC25A26, CLYBL, MTG2, NDUFA2, AGPS, AIFM2, MDH2, HSD17B4, CPT1A, SPG7, CROT, ME3, IDE,
MRPS22, ACACB, DUT, ABCB8, CLPP, TIMM9, COX15
